Organism: Danio rerio
Source: FishEnrichr library Anatomy GeneRIF
Set type: genes linked to the term through PubMed papers that mention both

Genes (19):
- tnksb (tankyrase, TRF1-interacting ankyrin-related ADP-ribose polymerase b)
- iqgap2 (IQ motif containing GTPase activating protein 2)
- wt1b (WT1 transcription factor b)
- brca2 (BRCA2 DNA repair associated)
- wt1a (WT1 transcription factor a)
- srgap2 (SLIT-ROBO Rho GTPase activating protein 2)
- lama1 (laminin subunit alpha 1)
- shha (sonic hedgehog signaling molecule a)
- col4a5 (collagen type IV alpha 5 chain)
- dre-mir-143-1 (microRNA 143-1)
- col4a6 (collagen, type IV, alpha 6)
- scarb2a (scavenger receptor class B, member 2a)
- notch1a (notch receptor 1a)
- mecom (MDS1 and EVI1 complex locus)
- npnta (nephronectin a)
- tnksa (tankyrase, TRF1-interacting ankyrin-related ADP-ribose polymerase a)
- elmo1 (engulfment and cell motility 1 (ced-12 homolog, C. elegans))
- cd2ap (CD2 associated protein)
- usp40 (ubiquitin specific peptidase 40)

Set: renal corpuscle
